# regulation of pyruvate decarboxylation to acetyl-CoA

Organism: Rattus norvegicus
Source: Gene Ontology annotations
Aspect: biological process
Evidence codes: IBA biological aspect of ancestor; IEA electronic annotation; ISO sequence orthology; ISS sequence or structural similarity

Any process that modulates the frequency, rate or extent of the chemical reactions and pathways resulting in the formation of acetyl-CoA from pyruvate. In most organisms, this pathway links glycolysis to the TCA cycle, by a series of three reactions carried out by a multisubunit complex called the 'pyruvate dehydrogenase complex', even though pyruvate dehydrogenase activity describes only one of those reactions.

Genes annotated directly (6):
- Bckdk (branched chain ketoacid dehydrogenase kinase): involved in, IBA
- Pdk1 (pyruvate dehydrogenase kinase 1): involved in, IBA; ISO
- Pdk2 (pyruvate dehydrogenase kinase 2): involved in, ISS; IBA; ISO
- Pdk3 (pyruvate dehydrogenase kinase 3): involved in, ISO
- Pdk4 (pyruvate dehydrogenase kinase 4): involved in, ISS; IBA; ISO
- Tpk1 (thiamin pyrophosphokinase 1): involved in, IEA; ISO

Further genes annotated to more specific terms (4):
Sirt4, Pdpr, Pdp1, Pgk1

Identifier: GO:0010510
Synonyms: regulation of acetyl-CoA biosynthetic process from pyruvate
Parent terms: is a regulation of acyl-CoA biosynthetic process
Regulates: regulates pyruvate decarboxylation to acetyl-CoA
Child terms with annotated genes: positive regulation of pyruvate decarboxylation to acetyl-CoA (2); negative regulation of pyruvate decarboxylation to acetyl-CoA (2)
